# ZNF728 (zinc finger protein 728)

Organism: Homo sapiens
Source: ChEA3 tissue library, adipose
Content: genes co-expressed with the factor in samples of this tissue

Co-expressed genes (300):
ZNF676, ZNF208, LONRF2, BAZ2B, ABCA8, PCM1, ZNF708, INO80D, CRYBG3, CTD-2554C21.2, UTRN, JMJD1C, ZNF280D, KANSL1L, ERVFRD-1, SMG1, CLASP2, CAPS2, GAB1, TMOD2, ZNF493, ZNF141, ABCA9, RYR2, ZSCAN30,
EPC1, RALGAPA2, MDM4, NSD3, B4GALNT2, THSD7A, ADRA1A, ZNF814, NFAT5, KMT2C, ASH1L, DMD, SYNE1, SOX5, FRYL, BRAF, USP31, ARAP2, ZNF471, CFLAR, MCM9, BLTP1, ZNF727, FRMD4B, ZNF264,
ZNF737, TAF1, SCAND2P, ITGA9, AGO3, DOCK4, PHF3, ATF7IP, HERC1, CCSER1, RP11-536C10.3, RP11-484L7.2, ZNF611, GOLGB1, SPTBN1, ZNF91, KMT2A, BDP1, UBN2, MLH3, NIPBL, CENPC, RBMS3, ATP9A, ABCA10,
SBF2, SCAPER, CEP152, AHNAK, FAM184A, MED13, SHPRH, CCDC141, ATAD2B, BMPR2, ALMS1, FGF13, NFIA, KCNV1, ZNF417, VPS13C, LPP, MACF1, PCF11, ELF2, ADAM32, TIGD1, LYST, CFAP69, ZNF292,
RIF1, CNTNAP2, SYNE2, PREX2, ZNF429, ZNF529, PLEKHM3, ZNF704, NCOA1, ARHGAP5, CHMP1B2P, VPS13D, ZEB2, QSER1, ZNF721, PHC3, KCTD9P4, IGFL2, PBX1, TTN, TUT4, GPATCH2L, CTD-2245F17.3, DDHD1, CDC42BPA,
CCDC171, XRN1, USP34, ABCA6, ITSN2, ARHGAP26, CHD9, BCL2, FCRL5, ZBTB10, HIPK3, SMARCA2, ATF7IP2, PPP1R12B, ZNF595, SETX, SMG1P1, TET2, N4BP2L2, FBXL2, MCPH1, NF1, IGFL4, ABCC9, PLEKHA5,
RNF152, RP11-646I6.3, ZFPM2, RP11-453N18.1, MPV17L, EFHC1, RALGAPA1, REL, CHD1, WNK1, DNAH11, RABGAP1L, ZNF808, WHAMMP3, RANBP2, CNTRL, C12orf60, CARINH, KALRN, FYB2, KMT2E, UBR5, ELK4, ICE1, DUSP16,
LATS1, FMO5, ZC3H6, ZNF525, STK3, SECISBP2, ZBTB37, KIF16B, ZNF587, SON, NFIB, AKIRIN1P1, TLL1, MAGI2, EPPIN, INPP4B, SCG3, ALPK1, ZNF347, HELZ, NR2C2, SCAF11, PTPN3, NHSL2, BRWD1,
AFF1, RP11-16E23.4, PHLDB2, DDX6, AKAP11, RP11-1023L17.1, SIK2, HIVEP2, SPEN, EYS, TPH2, USF3, ZNF780A, ZNF549, USP9X, ZNF587B, RP11-86K22.1, AC005477.1, MYCBP2, ABI2, FAR2P4, FBXO15, DGKH, WDFY3, NBEA,
AKAP9, ERVW-1, KAT6A, SLFN12L, ZNF736, RELL1, AP000769.1, BP-2189O9.2, PLCB1, RDH16, MAK, ZNF207, DIAPH2, GUCY1A2, ODF2L, SMAD2, CH17-472G23.4, MKLN1, CCDC30, VPS13A, ZNF626, CPLANE1, KIF13A, PTPRS, RNF180,
GTF2I, ZNF675, TRAF6, DICER1, NFX1, POTEC, ARFGEF3, BTBD8, BPTF, SPATA31G1, EXOC6B, STARD13, MAP3K1, BRWD3, PCDH9, FIGN, GALR1, HYCC2, SMG1P3, MON2, NR3C2, ZNF507, PER2, BRD10, ZNF782,
SSBP2, PRDM5, NCOA2, PRDM2, CHD6, NRIP1, TTC21B, ZFC3H1, VPS13B, ANO2, TULP4, PTPRQ, ZNF655, GCSAML, MED13L, TPR, SPG11, CYSLTR2, ASXL2, ARID1B, RP11-274B21.1, ZNF621, EDRF1, HECTD4, GPR155
